# Compensatory head posture

Organism: Homo sapiens
Source: Human Phenotype Ontology gene annotations

A compensatory head posture occurs when the head is deviated out of the normal primary straight head position in order to compensate for an ocular problem.

Genes with this phenotype in their diseases (5):
- HIVEP2 (HIVEP zinc finger 2): intellectual developmental disorder, autosomal dominant 43 (OMIM:616977, 1/1)
- HRAS (HRas proto-oncogene, GTPase): Costello syndrome (ORPHA:3071, occasional)
- SALL4 (spalt like transcription factor 4): Duane retraction syndrome (ORPHA:233, occasional)
- MAFB (MAF bZIP transcription factor B): Duane retraction syndrome (ORPHA:233, occasional)
- CHN1 (chimerin 1): Duane retraction syndrome (ORPHA:233, occasional)

Further genes annotated to more specific terms (7):
- AHR (aryl hydrocarbon receptor)
- COL25A1 (collagen type XXV alpha 1 chain)
- KIF21A (kinesin family member 21A)
- PHOX2A (paired like homeobox 2A)
- TUBA1A (tubulin alpha 1a)
- TUBB2B (tubulin beta 2B class IIb)
- TUBB3 (tubulin beta 3 class III)

Identifier: HP:0031705
Parent terms: is a Abnormality of eye movement
Child terms with annotated genes: Compensatory chin elevation (7); Compensatory face turn to the right (1); Compensatory head tilt to the left shoulder (1)
